Thermoclostridium stercorarium: curated Gene Ontology annotations
Source: UniProt-GOA
Evidence codes: IDA direct assay

pectate lyase activity (molecular function, GO:0030570)
- pel9A (Pectate lyase L): enables, IDA PMID:16306696; enables, IDA PMID:16556983

extracellular region (cellular component, GO:0005576)
- pel9A: located in, IDA PMID:16306696

symbiont-mediated disruption of host cell wall (biological process, GO:0052009)
- pel9A: involved in, IDA PMID:16556983
